KRTAP10-10 (Homo sapiens): relations recorded in curated interaction databases

KRTAP10-10 interacts with AXIN2 (IntAct/BioGRID) [PMID 32296183]; CATSPER1 (IntAct/BioGRID) [PMID 32296183]; CREB5 (IntAct/BioGRID) [PMID 32296183]; CSNK1G3 (IntAct/BioGRID) [PMID 32296183]; CTSZ (IntAct/BioGRID) [PMID 32296183]; CYSRT1 (IntAct/BioGRID) [PMID 32296183]; HOXA1 (IntAct/BioGRID) [PMID 32296183]; KRTAP10-8 (IntAct/BioGRID) [PMID 32296183]; KRTAP4-4 (IntAct/BioGRID) [PMID 32296183]; KRTAP5-7 (IntAct/BioGRID) [PMID 32296183]; KRTAP5-9 (IntAct/BioGRID) [PMID 32296183]; KRTAP9-3 (IntAct/BioGRID) [PMID 32296183]; LCE1E (IntAct/BioGRID) [PMID 32296183]; LCE1F (IntAct/BioGRID) [PMID 32296183]; LCE2C (IntAct/BioGRID) [PMID 32296183]; LCE3B (IntAct/BioGRID) [PMID 32296183]; NBPF19 (BioGRID) [PMID 32296183]; NDUFB7 (IntAct/BioGRID) [PMID 32296183]; NOTCH2NLA (BioGRID) [PMID 32296183]; NOTCH2NLC (IntAct) [PMID 32296183]; PLEKHF2 (IntAct/BioGRID) [PMID 32296183]; ZNF473 (IntAct/BioGRID) [PMID 32296183]; ZNF587 (IntAct/BioGRID) [PMID 32296183].